cytosolic ciliogenesis
Sus scrofa, Gene Ontology annotations

The process in which an axoneme is exposed entirely or partially to the cytoplasm or by which the cytoplasmic portion is assembled or extended. Cytosolic ciliogenesis can occur following compartmentalized ciliogenesis, in which the cilium is formed within a compartment separated from the cytoplasm.

Identifier: GO:0061824
Parent terms: is a cilium assembly
Aspect: biological process
Evidence codes: IBA biological aspect of ancestor; IEA electronic annotation; ISS sequence or structural similarity

Genes annotated directly (4):
- IQCB1 (IQ motif containing B1): involved in, IEA
- WDR44 (WD repeat domain 44): involved in, IBA; IEA
- USP9X (ubiquitin specific peptidase 9 X-linked): involved in, IEA
- RAB34 (RAB34, member RAS oncogene family): involved in, ISS
